retinitis pigmentosa 7
Rattus norvegicus, Rat Genome Database disease ontology annotations

A retinitis pigmentosa that has material basis in mutation in the PRPH2 gene on chromosome 6p21.

Identifier: DOID:0110383
Synonyms: retinitis pigmentosa 7, digenic; retinitis pigmentosa 7 with Bull's-eye maculopathy; ROM1-RELATED CONDITION; RP7
Parent terms: is a autosomal dominant disease; is a autosomal recessive disease; is a digenic disease; is a retinitis pigmentosa; is a Leber congenital amaurosis
Evidence codes: ISO sequence orthology; ISS sequence or structural similarity

Genes annotated directly (3):
- Rom1 (retinal outer segment membrane protein 1): ISO from CTD; ISO from OMIM; ISO from ClinVar PMID:25741868
- Lman1 (lectin, mannose-binding, 1): ISO from ClinVar PMID:25741868
- Prph2 (peripherin 2): ISO from CTD; ISO from OMIM; ISO from ClinVar PMID:11139241; 1 more
